Organism: Homo sapiens
Source: Enrichr library Orphanet Augmented 2021
Set type: genes associated with a disease
Resource: http://www.orphadata.org/

Genes (101):
- POC5 (POC5 centriolar protein)
- WDHD1 (WD repeat and HMG-box DNA binding protein 1)
- CENPK (centromere protein K)
- ZWILCH (zwilch kinetochore protein)
- SENP1 (SUMO specific peptidase 1)
- PARPBP (PARP1 binding protein)
- RHNO1 (RAD9-HUS1-RAD1 interacting nuclear orphan 1)
- CHEK1 (checkpoint kinase 1)
- SGO1 (shugoshin 1)
- CNOT9 (CCR4-NOT transcription complex subunit 9)
- EXOSC3 (exosome component 3)
- MTBP (MDM2 binding protein)
- NUP37 (nucleoporin 37)
- LRR1 (leucine rich repeat protein 1)
- MTFR2 (mitochondrial fission regulator 2)
- KIF20B (kinesin family member 20B)
- TGS1 (trimethylguanosine synthase 1)
- RFWD3 (ring finger and WD repeat domain 3)
- HNRNPC (heterogeneous nuclear ribonucleoprotein C)
- TMPO (thymopoietin)
- QTRT2 (queuine tRNA-ribosyltransferase accessory subunit 2)
- SGO2 (shugoshin 2)
- SINHCAF (SIN3-HDAC complex associated factor)
- FANCD2 (FA complementation group D2)
- ATAD5 (ATPase family AAA domain containing 5)
- TAF5 (TATA-box binding protein associated factor 5)
- NDC80 (NDC80 kinetochore complex component)
- NDC1 (NDC1 transmembrane nucleoporin)
- TDP1 (tyrosyl-DNA phosphodiesterase 1)
- TBC1D31 (TBC1 domain family member 31)
- KIF11 (kinesin family member 11)
- RAD18 (RAD18 E3 ubiquitin protein ligase)
- CENPL (centromere protein L)
- PRIM1 (DNA primase subunit 1)
- MIS18BP1 (MIS18 binding protein 1)
- TAF1A (TATA-box binding protein associated factor, RNA polymerase I subunit A)
- TTF2 (transcription termination factor 2)
- RAD51 (RAD51 recombinase)
- BUB1 (BUB1 mitotic checkpoint serine/threonine kinase)
- RFC4 (replication factor C subunit 4)
- ARHGAP11A (Rho GTPase activating protein 11A)
- TIPIN (TIMELESS interacting protein)
- EXOSC9 (exosome component 9)
- C5orf34 (chromosome 5 open reading frame 34)
- NUP88 (nucleoporin 88)
- PRIM2 (DNA primase subunit 2)
- RFC5 (replication factor C subunit 5)
- MCM6 (minichromosome maintenance complex component 6)
- BORA (BORA aurora kinase A activator)
- MAD2L1 (mitotic arrest deficient 2 like 1)
- RNASEH2A (ribonuclease H2 subunit A)
- DDX20 (DEAD-box helicase 20)
- CKAP2 (cytoskeleton associated protein 2)
- NUP107 (nucleoporin 107)
- FBXO5 (F-box protein 5)
- LMNB1 (lamin B1)
- WDR76 (WD repeat domain 76)
- MASTL (microtubule associated serine/threonine kinase like)
- KNTC1 (kinetochore associated 1)
- NUP160 (nucleoporin 160)
- EZH2 (enhancer of zeste 2 polycomb repressive complex 2 subunit)
- TACC3 (transforming acidic coiled-coil containing protein 3)
- GINS4 (GINS complex subunit 4)
- HAUS1 (HAUS augmin like complex subunit 1)
- SAAL1 (serum amyloid A like 1)
- CDC7 (cell division cycle 7)
- BRCA2 (BRCA2 DNA repair associated)
- FANCI (FA complementation group I)
- DBF4 (DBF4-CDC7 kinase regulatory subunit)
- VRK1 (VRK serine/threonine kinase 1)
- HAUS8 (HAUS augmin like complex subunit 8)
- DDIAS (DNA damage induced apoptosis suppressor)
- CCDC77 (coiled-coil domain containing 77)
- TRIM59 (tripartite motif containing 59)
- CCDC138 (coiled-coil domain containing 138)
- POLR1B (RNA polymerase I subunit B)
- NUP50 (nucleoporin 50)
- FIRRM (FIGNL1 interacting regulator of recombination and mitosis)
- TOPBP1 (DNA topoisomerase II binding protein 1)
- SF3A3 (splicing factor 3a subunit 3)
- CDCA4 (cell division cycle associated 4)
- ERCC6L (ERCC excision repair 6 like DNA helicase)
- KIF18A (kinesin family member 18A)
- RBL1 (RB transcriptional corepressor like 1)
- EXOSC2 (exosome component 2)
- CENPH (centromere protein H)
- NVL (nuclear VCP like)
- POLA2 (DNA polymerase alpha 2, accessory subunit)
- BUB3 (BUB3 mitotic checkpoint protein)
- SASS6 (SAS-6 centriolar assembly protein)
- PLK4 (polo like kinase 4)
- STIL (STIL centriolar assembly protein)
- CIP2A (cellular inhibitor of PP2A)
- FANCB (FA complementation group B)
- HELLS (helicase, lymphoid specific)
- NCAPH (non-SMC condensin I complex subunit H)
- SNRNP40 (small nuclear ribonucleoprotein U5 subunit 40)
- ORC1 (origin recognition complex subunit 1)
- BLM (BLM RecQ like helicase)
- CNOT10 (CCR4-NOT transcription complex subunit 10)
- NOL11 (nucleolar protein 11)

Gene list: Spinocerebellar ataxia with axonal neuropathy type 1 ORPHA:94124
